Transcription factor: NFE2 (nuclear factor, erythroid 2) (part 5 of 5)
Species: Homo sapiens
Database: TFLink, small- and large-scale evidence

Targets, continued:
MRPL52, GAB2, RNF214, S100PBP, IL4R, ERLEC1, C1orf94, UNC13B, ASXL3, ZNF891, HAAO, DERL2, NR1I2, SLC33A2, PRKACA, ZNF578, SLC5A11, ZC3H8, TTL, GFAP, LSR, NT5C, TOR1AIP1, IL6ST, SMIM10,
ADD3, TPI1, CDC42EP3, EFNA1, ZNF808, INSL6, ANKRD13B, SNTG2, PRR30, ZNF700, ANKS3, SLC26A1, ZNF630, TSNAX-DISC1, SPRYD3, SIGLEC7, CCDC15, LMBR1L, STPG2, OASL, MARK1, MED4, RERG, ANKRD26, GPR55,
PSMC3IP, POLR3G, CNTROB, CIAO2A, KIR3DX1, RNF8, TMEM140, ROBO1, PCDH7, SEC24B, ETAA1, NXN, SMIM23, PLEKHB2, CCT6A, ZSWIM3, CLCC1, PSMA4, GNL1, HLA-A, ZNF440, USP54, MKRN1, APIP, SDHAF4,
PODXL, DDAH2, DBI, TMCO5A, OCIAD1, CDKL4, MMADHC, NCOA3, NUB1, HACE1, CCNK, ERBIN, PREPL, BTN2A2, TAF5L, TRIM59, IL23A, POLR2D, KLK8, MRPL37, COMMD9, HSPA5, TINCR, PRMT9, VDR,
DPH7, STMP1, PEX11A, MGARP, S100A11, TFAP4, SLC37A2, ZNF483, RTN4IP1, RPF2, MAP3K4, MRPL51, PARP4, IL17RB, ZMYM1, SLC41A3, RNF166, MAGI1, KANK3, GMPR, VMAC, TIMMDC1, ABCB1, CFAP68, SFXN3,
ELSPBP1, NPPB, LAX1, PGD, SLC4A4, CNR2, CALB2, DENR, SLC8B1, ELAC1, MED30, GPR85, TSKU, KRT18, LSM4, DYNLRB2, LOX, PTCD2, SLC39A3, LOC101059915, FLNA, FLT4, CLDN18, PROCR, METTL24,
L3HYPDH, TLNRD1, AFG2B, LARS1, NUP210L, BCL7C, LMTK3, GIMAP1-GIMAP5, PCCB, DENND5A, TMEM70, C3orf18, RBFOX3, NF2, SYCP2, CASZ1, SH3RF1, ZC3HAV1L, TTLL13, PAXIP1, DNASE2, DYNLRB1, CRYGS, TPRKB, TAOK3,
GPR107, CARD11, TPM2, MRPL3, TMEM131L, SLC25A16, DYDC2, URGCP-MRPS24, FAM174C, AVPI1, NUTF2, COMMD1, NECTIN3, TMEM171, ABRACL, HSDL1, ZNRF2, F2R, PRPS2, FMR1, OSBPL3, CEP78, TEPSIN, SCN3B, TIMM13,
DPP8, HBEGF, KLF12, INF2, PRDX4, SRCIN1, GABRE, MTMR9, DYM, HOXB7, NUDT4, NLRC4, C19orf81, NUBP2, UBE2F-SCLY, CD22, PGLS, UBAC2, COMMD5, MFAP3, MTHFD2L, VCAN, RFESD, HPF1, PPM1L,
SPRED2, NUDT13, NDFIP2, RPUSD3, SLC35A1, PIP5KL1, RNF182, GTF2F1, PIGV, RAB11FIP2, RPS6KA2, IL20, ETNPPL, LIN7B, LIN28A, KIF20B, NEFH, PIP4K2B, EMC3, HCRTR1, BNIP1, EYA1, RSL1D1, BRD9, CEP20,
SKA1, BHLHA9, MOSPD1, TEX15, AXIN2, ENTPD6, ZBTB20, ARGLU1, NDC1, C11orf40, PPP2R2B, BNIP3L, USP10, CHST10, LRP3, P2RX6, HOXD3, MMP16, PACRGL, PHKB, TMEM179B, INTS12, RNF151, ZNF106, PCDH12,
TBC1D22A, STK40, ACY3, REX1BD, KCNT1, FBN2, MRPL28, SOCS4, ZNF646, SLC71A2, C4BPA, ZBTB34, ZNF780A, TIMM22, NFYC, SIRPG, ZDHHC7, SNRPD3, VGF, CTDSP2, TSPAN3, PRDM8, KLHL17, KLK13, TGIF2,
RECQL, CASP4, RO60, BLOC1S6, ACER2, RSPH3, GHRHR, CPNE9, GRIN2C, CAMSAP1, BEND3, RHOC, CDCA5, PER3, MAP1B, EIF3M, GYPB, ERAP1, MASP1, TXNDC5, PORCN, DDX46, FLYWCH2, FAM43A, PIP4K2C,
C9orf85, KNTC1, SYCE1L, MPV17, SND1, PLAU, SYT5, ZNF706, DENND10, ZNF550, DNAJC14, DTYMK, UBE2M, CA10, ARSD, CPSF3, MFSD6, GPR17, METAP1, SMAP2, CCDC92, SLC17A6, PLA2G4D, ZKSCAN8, DOK2,
MATCAP1, SMIM2, SPIDR, GPN3, MINPP1, SHF, PHF3, ASPHD1, PDGFC, EID1, LINC03040, VSIG8, PDX1, CCNQ, BMAL2, QTRT2, CFAP141, TTLL7, TMEM135, B3GNT2, PLAC9, PIGBOS1, SCN8A, EPB41L5, ST6GALNAC1,
SIL1, PARP12, RAD51AP2, SLC38A6, GPSM1, THOP1, XKR7, GAL, GMPPB, TERB1, INAFM1, LAMA3, ZNF749, DYRK4, THAP12, ADSS1, E2F7, NXPH4, GPT2, CDK6, CEACAM4, ABLIM3, CARD16, CRELD2, R3HCC1,
CCDC91, SLC17A1, FURIN, PIAS4, CFAP221, SRPX2, PLK3, KDM4D, POR, SEPTIN6, SUV39H1, MYPOP, TMEM151A, ENSA, GSPT2, CD163L1, POLI, TMSB4X, SMS, NAGPA, CABYR, TECR, RHOG, DNAAF4, RUNDC1,
AKT1S1, C1QB, LSM8, TG, CTIF, NME4, MGAT5, STRN, RASSF1, BICC1, PLEKHA5, TMEM92, WIZ, ZNF621, CKAP2, SKA3, CREB3, EFCAB13, SNX10, PRR3, SEC11A, PITHD1, POU6F1, MRPL42, HAVCR2,
TMEM204, PCDHGA7, RBBP8, TRIM68, ZNF45, ARHGAP11B, CAVIN3, RBM46, PLXNB1, SMG5, GCC1, CSTF3, E2F5, PPIH, CRTAC1, SLC9B1, CR2, KCNA2, STKLD1, ARID4B, CENATAC, AMN, TMEM267, UBE2E3, SLC6A8,
TTYH3, LEF1, ABCF1, KCNK1, NTS, CARD9, ATP5F1A, SULT6B1, FRAT1, CFB, RPS29, TNNI1, TMPRSS4, FHIP1B, CENPH, CCDC180, IGLV4-3, TCF25, PGK1, SLC6A12, SSC4D, PDLIM7, TCF3, FRMD8, LRRC9,
PDLIM2, SLC15A2, DOCK6, SMIM11, NFAT5, PRKAG1, USE1, ENTR1, RPL21, NDST2, FSTL5, F12, DSN1, ESYT2, ZNF233, NCBP1, KCNH3, TSACC, ZFYVE19, ATP6V1D, LYAR, DLEU1, RRM2, MAP1LC3A, TRA2B,
ADGRL1, CLDN12, NDUFS7, NUP214, ZNF430, MTG2, FAM177A1, GRPEL1, TTC39C, HCFC1, VBP1, PTS, OTOP2, MCUB, CCDC124, GPATCH3, LRRC75A, TIAL1, ARF6, ZNF607, GTPBP6, TRPM7, OPLAH, PPP1R3G, PTGR2,
TFB2M, UNCX, NFX1, DMRTA2, COX7A2L, CHRNA10, CLDN6, FASLG, USP15, IRAK2, CFAP91, INTS11, PACS2, MPC1, SMAD9, CELA3B, GNA13, ESRRB, MLNR, VMP1, COIL, TIMM50, NSUN7, RAPSN, CFAP77,
MARS1, TOR1B, CD82, DRC1, LIPK, SSPOP, PELI2, PTCD3, EEF1B2, MTERF3, CDRT15L2, DOCK10, GRB10, VIRMA, TRBJ2-6, TMEM219, NPTN, TACR1, LMLN, PINX1, ZNF585B, LUC7L3, DHODH, ZNF648, CCR5,
SLC25A21, CCDC42, SPAG7, P2RY12, KLHL25, COA7, GP1BB, PTPRB, ROCK2, CYSRT1, ARHGEF10, TSC22D4, RPRD1A, TRIB3, TAF5, WDFY4, BTNL9, BORCS6, MRPL47, TMEM123, CDC50A, CIMAP1C, ZNF775, CST9, LIM2,
ERLIN1, FGFR3, MARCHF3, VKORC1, PPP3CA, CDC34, DNTTIP1, TMEM86B, ZNF222, TTC29, KRT19, NEK3, NONO, TLE6, NNT, TNKS, MYO1H, USP45, PHYH, KLK5, BAZ1B, ADAMTS3, CLN6, POPDC1, THUMPD2,
ARV1, TNFAIP8, TRBV29-1, GLIS2, TLR6, HCFC2, CCDC127, HRK, FANCC, EFHB, BST2, JOSD2, ARID1A, BIRC3, SEMA3C, KCTD13, LHX4, SYNJ1, FHL2, ZNF546, GDNF, ARL2BP, CXCL2, GNG3, MID2,
WDR76, DISP3, LRRC32, MROH7, KDM1B, NKX2-8, AATF, GLRX2, NUMA1, MRNIP, HOXD9, IBA57, HEATR3, EDC3, VASP, TNS4, MAEA, SELL, TMEM60, YWHAZ, BRINP2, GATA2, EI24, RNF181, MYG1,
TAF1A, CDK16, BICD1, ANTXR1, POGLUT2, C16orf89, SRSF8, CCDC57, KANSL3, ALKBH7, TMX4, AQP8, MSL2, AKAP5, MYBPH, MCF2L, ST6GAL2, C3, PIGA, CP, PNPLA3, SNED1, PSG8, SLC30A10, STIM2,
THYN1, TRAV8-1, NEIL3, RPH3A, SMC2, AXIN1, PRC1, FKBPL, MAN2B1, MAPK9, BSDC1, TIMM10, MAPT, NAALADL2, KLHL42, TRANK1, DDIT3, ITGA10, SYNJ2BP, ZDHHC1, PCNX2, RPA1, STARD5, GLG1, SLC8A1,
KLC2, SLC17A3, NWD2, TSTD3P, ZNF420, KRI1, SLC66A1LP, PRXL2C, ARK2N, DOCK4, MRPL48, PPP3R1, CNOT4, NDUFS8, ERCC5, AKTIP, CEP162, ART4, IL18BP, FREM3, FSAF1, SOX10, RSPO2, NOL10, ZHX1-C8orf76,
TMEM187, RAB8A, RECQL5, APOO, OSCP1, ATF5, ACSM5, SNX24, KLK12, CHST1, FOXP2, OR5M11, SYTL2, ASPHD2, MTM1, YPEL2, RIOX2, VASN, MLF1, KDELR1, NXPH1, CLEC19A, UNC5CL, RRAGC, MAVS,
USP51, FKTN, DPY19L2, TMEM38B, PUS7, FAF1, CYB5R5, SMIM33, ARHGAP35, DRC7, USP25, KLK1, PARP16, MALSU1, CLUL1, MFHAS1, CRYAB, NPY1R, FYCO1, FSIP1, CCNI, SLC12A4, SLC39A6, LAYN, TTC9B,
PRPF3, INPP5A, DACT3, H2AC20, CHD7, CACUL1, BAIAP2, PGAP2, ASNSD1, TRMT10B, NOXA1, NDUFS4, BORCS8, MSN, PTPRM, SART1, TOR4A, BUB1B, SYNJ2BP-COX16, ZNF439, AVPR1A, MELK, MYBL2, ADAMTS19, LILRA1,
ZBTB16, STAT5A, PRR14L, SCO2, KLHL3, LMX1B, SMURF2, GSDME, ANO8, IL3, MSL3, UNC119, ZNF624, LATS1, MAN2A2, PYCR2, KRTAP23-1, C2orf80, NIT1, KIAA0825, MAJIN, JPH2, GNB4, CRYGN, FBXO44,
MYCL, RTL8C, KLHL22, PLEK2, DEPDC7, MIR9-1HG, EVL, ERN2, ZNF250, CTSO, ERAP2, EEF1AKMT3, C16orf54, PRPF8, TSEN34, CYLD, ATP5MJ, FBLN7, ATP6V0A1, OR52M1, GGA3, PPP1CB, FMO4, GPR87, PADI4,
HJV, ZNF324, PDCD4, SFXN4, TEX261, MAPKAPK5, SYNPO, SLC9A7, NOXO1, YOD1, ZNF827, NRG4, TYSND1, GGCX, TBCC, SPATA32, REC8, ARLN, TMSB10, ELF4, PSG7, FUT1, PRIMA1, MT1F, NAA30,
KLHL24, PDAP1, CENPO, NAA25, ODAD3, HIP1, GON4L, GNAI3, TPM3, CRNKL1, C10orf105, SMIM12, UBE2N, FASTKD5, PRG3, MAPRE2, ACE2, C1orf35, BIRC5, RRAS2, BROX, CHST2, HOXC6, PCDHB10, POLR2J,
ZNF486, FAM124A, ZNF562, LRRC43, SLC25A38, CD14, TRIM35, MLX, CFAP57, FAM149A, JMJD4, CLEC4E, CCDC149, ZNF780B, IMPACT, CEP70, SIGLECL1, FANCI, ZC3H18, JOSD1, DNMBP, MACROD1, RALGPS1, PRSS56, DHX36,
ERBB2, FAM229A, PUS10, DNPH1, CALCA, ACSL4, RXRB, CA8, MAB21L2, ADRA1B, PPP3CC, ARL4A, MAP3K1, SPECC1L, LUC7L, PIGM, ZBTB6, LYPD8, PAQR9, GTSE1, VPREB3, CDK7, H1-5, VCF1, ZNF248,
SUMF2, PMEL, RHOB, TNRC6C, PHKG2, PNPLA6, NGDN, PIH1D1, ZNF770, MRPL21, SERPINC1, SAC3D1, CDK3, CALCOCO2, CCR1, MCM6, IMPDH2, DCTN4, PPP4R4, HDAC7, ISG20L2, AHDC1, H2BC17, CLPS, ZCCHC12,
WDR5, KCND1, VAT1L, THAP1, BBOX1, TAAR9, C2orf15, STK39, TAF7, GPD2, AP3M2, H2AC25, PACSIN2, MED6, RRP12, PCSK7, RHBDD1, CFDP1, DPP7, LBHD2, PSMD1, ERMAP, MYO1F, LARGE2, MRPL35,
MTHFD1L, CECR2, CHRNA7, RCC2, UPP1, CCNC, HMG20B, ZBTB10, ZNF213, MCMBP, PRPF19, SLC66A1, INTS4, DBNDD2, C2orf68, ATP5F1E, FRY, PHC1, SLC34A2, IGDCC3, CAMLG, BLOC1S5-TXNDC5, XKR8, MRPL53, TRA2A,
BRD3, ZNF823, ANKRD37, CD300A, SLC14A1, FUCA1, PRSS21, DNAJB2, AKR1C1, SERINC4, GNG12, ANKRD13D, TSPAN17, POLR3H, GATA1, VWA7, MDGA2, LAMP3, TNPO1, UFM1, GRHPR, GDI1, DCHS1, RNF213, PRDM4,
REEP3, UCHL3, CORO1C, E2F2, MARCHF9, GNAL, ARHGAP19, CDH2, TRAJ9, NME5, ZNF280A, RPL3, MRPL15, NCDN, KRT10, TPSB2, ST3GAL5, RASA3, SIRT7, RSF1, DDX3Y, TYW2, FBXO21, JPH1, UACA,
SEPTIN5, ECH1, FBN3, DONSON, AKAP8L, RBCK1, ZNF385A, PALB2, BLMH, ZMYND8, WDR59, TULP2, DLL3, XRRA1, CHTF18, RWDD1, RGS16, PSMB1, DIO1, DDR1, PHETA2, EHD2, TXNRD1, N4BP2L2, ZNF599,
MYSM1, CLIC1, KRTAP2-4, RAB3IL1, GAR1, KLRK1, CEACAM20, TRIM21, NKAIN1, CHAD, CCL5, UQCRB, ADA2, MST1R, ZMAT2, SEMA3A, ANXA7, KCNJ11, UBE2Z, PRPF4, SPATA2L, ORC5, EMD, BSN, PTGDR2,
RBBP9, SLC25A17, RAD51D, ERCC4, PBLD, C9orf153, BARHL2, UFD1, FAM89B, FAHD1, MPP3, MX1, L3MBTL1, MNX1, COMMD3, FOXN3, CA4, HCLS1, SH3BGRL2, SGTA, LPAR5, SLC35C1, NCF4, PDE7B, ACKR1,
HTR5A, CDKN2C, TMEM14B, SETMAR, DGKE, SEC16A, GLTP, NECTIN1, FRMD3, ADAM33, SDC4, SNX25, FKBP1A, BEST2, IGF2BP3, UFC1, XXYLT1, SLC22A1, GLI2, MTHFR, FZR1, NUP85, DLL4, ENO1, KPNA2,
DNAJC8, DNAAF10, SNX6, NAT16, FAM133A, SUGP2, PRDM13, HAUS2, RNF5, PHACTR2, YARS2, MTCP1, HNRNPL, MAT2A, ORC4, SEMA6C, MGAT5B, OXLD1, TRNP1, AP3B2, CXCL5, AK4, EPS8L2, CCR3, WFDC2,
MVP, SLC6A15, SNAPC2, PREP, ALMS1, TRIM62, CPSF2, PAIP2, PCGF1, SFTA3, CDCA8, ABCB7, DUSP26, WDR37, MED10, NCOR1, TMEM273, HPS4, FCHO2, GASK1B, CLEC4G, CPEB1, ZP3, TTC31, CDC42EP4,
TRIM72, SMIM1, ST20, SLC39A10, CCNG1, FEM1C, NFKBIL1, SPIN2B, TRAJ23, TTC24, TES, VCF2, MAP4, EEF1AKMT4-ECE2, LAMA2, RAB11B, MAZ, RFXAP, MRPS33, RND2, SYTL4, TEFM, AMFR, HAPSTR1, RNASEH2B,
MRM2, PDZD11, VIPR2, TOP6BL, RHBDD2, TMEM141, TIMP1, MIS12, GSDMB, MTMR2, NOL7, PCMTD2, SMARCD1, GSTM4, APOL1, LNX2, RUFY3, UQCR10, MOSPD3, ITPK1, RPS21, MRPL16, SLC36A3, FYTTD1, TMC2,
INO80, NTRK1, CNOT2, MACROH2A1, NAT14, ADAM12, OPN1SW, GRAMD2A, GIMD1, STK33, TPPP, GMEB1, TBCEL, LDHB, PIGH, CRLF2, SETD1A, IRAG2, ELMOD1, SLC12A8, CENPBD1P, EPRS1, ABHD13, ZDHHC19, TARDBP,
AURKAIP1, VSX1, NAGLU, PDE6B, SNRPA, PXDC1, TIMM23, ANKUB1, SYNPO2, TMC1, TRBV6-7, SKIDA1, HSPE1, DLC1, RPL23A, NADSYN1, AAR2, ELANE, ZNF839, TIMM10B, TRIM66, PHF13, ZNF772, PPIE, SMCO2,
FBXO2, UBE2F, RNF31, AFF4, CES1, DOK4, NPM1, TMEM65, KCTD15, COA8, CCDC73, GID8, SRP19, NWD1, EHMT1, PLSCR4, TMED8, GBA1, CRYZ, NMD3, ITGA11, ENPP3, ZNF543, CGN, WDR12,
POT1, DSP, MICAL1, THAP11, MEIOB, ZNF888, NCR1, PCGF2, PHLPP2, RTL6, FASTKD1, PLIN5, RASGRP1, RPL35, MYL4, TMEM205, FAM3C, DAAM1, NOL12, IRX2, SMC5, DNAJC7, ITGA3, GLYR1, TMPRSS12,
USP29, CES3, GZF1, RNF11, VPS26C, ENG, C1S, P2RY6, PTPN6, USP2, CNPY1, TRIM7, MOSPD2, CACNA1F, AIP, MOV10, CFAP53, APOL3, INO80B, MICALL1, VILL, BANK1, ZNF785, ATOH8, KIAA1958,
RNF41, MS4A6E, NCK1, BANP, TRADD, NEK9, TIMM17B, SLC22A14, DECR2, LNPEP, MORN4, DNAI7, USP12, GCNT1, SEC13, FANCG, RGS11, PON3, HDAC11, MYOM3, TMEM154, NUFIP1, RASGEF1B, PITPNB, RGS2,
RARS2, ADGRV1, RNF225, KHSRP, LHFPL5, PPARGC1A, CFAP126, SEPTIN4, PDE6D, ELOVL5, SSR2, ELOB, IL36RN, TNK2, ZNF852, CYSTM1, SBF2, PDE12, NOSTRIN, ONECUT1, HSPD1, BAMBI, ZZEF1, SLC25A12, SERP1,
BRIX1, OGG1, FNIP1, SLC51B, BHLHA15, SARM1, NDUFA6, STAB2, YIF1A, CPPED1, SMG8, VPS36, DDA1, S100A13, GLB1L3, SLC25A26, PUSL1, UBE2G1, LRIG2, OR6A2, PNLIPRP1, NIPAL2, ABCC3, BACH1, GPR162,
KIF15, SNX29, GRIK4, SLC38A2, COCH, GDAP1, EHD1, RPSA, MAP4K4, LOC100505841, FAM117A, USH1C, TBXT, CXCL16, C15orf62, CDS2, C2CD3, GNG11, PTGES3, WBP1, FBXW4, CABLES1, SLC2A12, RABAC1, SHMT2,
ATM, MLST8, UTP20, ARHGAP45, H3C1, LRP2, GTF3C2, RNF14, TM7SF3, FBXL5, CLPB, MVB12A, QNG1, ZBED11, CMTR2, RAP2B, LENG1, ATE1, ISG20, UCHL5, SLC30A5, ZNF771, CCDC28A, LAS1L, MALT1,
KCNC2, C1orf122, CD164L2, RAD51B, RPL27A, SHC2, FAM182B, FAM162A, UNC5A, ADGRD2, BRAT1, CD247, BCL2, ANK3, PYGB, SENP1, CHST12, ADAMTS9, JPH4, DISC1, PEX12, ZNF480, TESK1, ZNRD2, CCDC47,
TNFRSF17, SAMD8, ZC3H7B, MT-ND6, CLSPN, SLC22A12, ZNF774, AIFM1, SLC29A2, NECAB2, DNTTIP2, NPC1, SSPN, S100A2, SYT14, RYR1, CALB1, PXMP2, ACIN1, RASL11B, PEA15, MYH14, GABRB2, ISOC2, RPL37A,
PLOD2, CCNB1, AIF1, MYOM1, POLA1, C10orf55, ZSCAN29, ABCA2, HMGCLL1, RPS4X, CCN3, STOX1, GDAP1L1, BCAP29, TRAV40, ARL2, NUDCD3, COX7A2, MUC4, CBX6, ANGPTL6, ELOVL3, CHKB, DUSP6, DGKH,
NUP160, PSORS1C1, MRPL36, CHD5, ITGB3BP, ARID3B, CCN4, ZP1, HAMP, SMIM10L2A, VKORC1L1, PGM1, TNNI2, NCOA7, TADA3, ZNF589, TOP3A, ZNF300, MEX3B, TFG, LYSMD2, CLGN, ACTRT3, STAM, WRAP53,
ARHGAP29, MBLAC2, PTCH2, WIPI2, SEMA4C, IPO9, FAM227A, NR2F1, GYS1, EOLA2, EML2, RBPMS, RPF1, CDK5RAP2, TEX38, SYP, PRH1, ARHGEF7, LAG3, TERF2, SZRD1, CKAP4, KCTD19, CDH3, MFAP4,
KDM3A, PDE1B, SLC25A35, ARF3, COL6A3, SCP2, POMT2, TMED2, PLD6, ZNF318, MAGIX, TRAPPC4, KHK, STX7, PPP4C, LYSET, COPE, SLC25A29, GALNT4, CDC42BPA, RANGAP1, PCSK5, POLR1E, NLK, POLE3,
DELE1, ARL5C, HSPA4L, SLC33A1, TMEM272, PROS1, TUBB, C5orf24, RBP2, DHCR7, APOL2, RBMXL3, USP22, RNF145, RMND5A, SMIM36, INSIG2, MRPL20, GAREM1, LITAFD, SLN, THAP8, PEG10, GNL3, IRF3,
FHIP2A, C2orf42, SNRPF, ENOX2, DNAJC16, GPRIN1, RPGRIP1L, MROH6, CAMK2B, TRGV4, DNAJA4, CYB5A, PROM1, HDAC4, SUPT3H, CAPN3, EIF3F, RPP25L, ZNF311, MC3R, INTS7, MON2, PKP3, GRHL3, AKT1,
LINC02693, LYRM7, ABHD14B, AGK, RADX, CDC42, PTPRR, HRH1, MUCL1, DNAJB8, TTC5, CARS1, KBTBD7, SRRM5, SH3TC1, LRRC15, PRRG4, CEP128, APOE, KIF3B, ARMC2, TTC3, ZNF23, KIF1C, SH3GL3,
CORO7-PAM16, EBF1, TRIM55, MARCKS, SPNS3, NUDT3, SNX27, PHF12, GEMIN4, SENP3, PDZD4, CLCF1, MRPL19, BTF3, DRG1, TEX11, SNU13, B4GALT7, CAPNS1, KCNMB4, VAPB, UBE3C, NOP53, PFDN4, PFKFB3,
CFAP58, PANX2, TVP23B, RPL22, NLRP1, TMED4, IRF1, PLEC, TOB2, MAMLD1, CCDC138, SMCHD1, CAPN13, LRRC23, TMEM80, XRCC4, SS18L1, MYNN, RCN3, PRIMPOL, EBNA1BP2, LRRC39, PAK2, RAD52, SLC8A2,
NHERF1, AAMP, TSR1, AZIN2, CTSA, CXXC1, SNAI1, EHD4, EXOSC3, CAPS2, HERC4, CTSG, HDGFL3, TEX14, PPP4R1, CCDC32, POGZ, LRRC46, CASKIN1, LRRC42, CD38, COL4A3, TUT7, EEF1A1, BZW2,
ZFYVE9, GDI2, GPKOW, RBM15, ACTR6, TAFA2, SCGB1C2, PTGER1, SVOPL, RNLS, KIAA0319L, MAGEB6B, BAIAP2L1, IFT81, KLHL26, PKIB, KLHL10, STAG3, UCK1, AK5, C8orf44, TTC21A, MACROD2, CHCHD3, PRKCSH,
SRRT, PRKD1, CDHR5, RPS6KA5, MCRIP2, LEKR1, AQP4, OR10G8, CEBPE, ERVFRD-1, CRHR2, NPTX2, GLS, MRPL32, MMEL1, TLR1, ACTN3, PPP1R15A, NR4A1, CASTOR3P, NDUFA2, MAP6, IFITM1, SPMIP8, CRLF3,
PMM2, R3HDM1, FAM32A, LTAP1, ITGB1, TUBB8, MAPKAP1, PCSK1, HDDC3, LIPA, PSMA1, MICAL3, TOX, ENOPH1, CHCHD5, WASF1, ASAP3, SAMHD1, GGA1, PIGU, CLEC7A, KCTD6, SCYL1, ZKSCAN2, ZNF777,
SLC39A9, HABP4, ENTPD2, BAG1, GYPA, CACNB2, EZR, LRRK2, MZB1, TAF9B, TNFRSF13C, TET1, LRRC52, PRAF2, PRCD, PHYHD1, TRAF5, GARRE1, CCDC7, IGHV1-24, PCNP, PRUNE2, AK2, RPL28, GPHN,
TERB2, DHRS3, C1orf174, ATP5MC2, ACTA2, REV1, NISCH, TSEN54, CD48, LRBA, PRSS48, PENK, FPGT, H2BC21, CTDP1, PFDN2, EFTUD2, NHEJ1, AKR1C3, CDKL1, NRN1L, PSMC6, CPT1C, MITF, MTUS1,
PIGT, ATP5PO, ZC3H13, ZFP57, ITGB1BP2, DNASE1, ABCA1, MPZL2, METTL4, XYLB, YAE1, COPG1, YEATS2, NCS1, CALM1, GOLGA8B, ESD, CRELD1, SHANK1, PRELID1, ABL2, ZDHHC17, LPCAT1, IGF2, BSG,
TMEM43, PIK3CD, LRRC8C, HAUS3, TNFAIP1, ISCU, FNBP1L, POLR3F, FPR3, RPL12, GLT8D2, MRPS5, PIK3R6, ABCA4, IFT80, SLIT3, NUP210, THUMPD1, YAP1, NPRL2, PCBD1, ABCA7, CDK17, IGF1, C12orf42,
ZNF358, ADTRP, RELL2, JAKMIP2, ZG16B, TRIP12, ATN1, DET1, RIOK3, SEZ6L, SOX21, AP5S1, AVL9, STXBP3, HOXA10, TCP11L1, SGSM2, ICE2, ARMCX5, OPRL1, SHOX2, ALOXE3, OCRL, EPS15L1, ANKRD13A,
UQCC6, THOC7, ADAT1, PSPN, EMC4, RFX2, ZNF709, CATSPERD, FBXL13, KSR1, MED27, ARHGAP42, DLK1, MTMR1, DIAPH1, GPBP1L1, PTGER3, DPP6, LIPE, FBH1, EIF1, MYD88, DAG1, LRP1B, CTBS,
BRINP1, TMEM129, RPP38, FOXK1, CAPN12, BICDL2, STMN1, IL17RD, KIAA0513, DVL2, CFAP299, CYP1A2, RCBTB1, ZBTB44, RBL2, TNNI3K, SLC25A6, TNS1, MIB2, VPS50, SH3BGRL3, RNASE4, SCAF8, C1QTNF9B, ZNG1B,
C11orf24, RAB17, RNF111, PPP1R15B, ATF7IP2, PLEKHJ1, SLC48A1, SCNN1A, SLC23A2, MITD1, PSMD4, MT-ND5, GLE1, LPP, MYO15A, TRIM32, AQP3, ERCC6L2, DMTN, TXNDC16, POLH, KCNC1, RTF2, CAPN1, CNKSR2,
PKIA, SLC35A3, DGCR2, ANO10, RPS6KL1, RNF212B, GOT1, TIGD2, MKS1, KIFAP3, LRRC30, CYP4F3, ZNF19, RBM38, DENND2C, CELSR1, NAP1L2, LMNB2, DNAH12, TTC7A, NAP1L3, PHF2, MEMO1, HECTD2, COX4I1,
SBNO1, LAGE3, TUBG2, TMX1, PTPRH, ARL8A, CHAF1B, SNRNP40, COX6B2, EPHB4, PCDH10, PSMF1, H2AZ1, MORC2, ALDH3A2, PRSS12, SLC46A2, CFAP157, VSTM2L, SEC14L1, CCDC13, RUBCN, RFC4, IER5L, ADNP,
C8orf88, PMPCB, IL5RA, TPRG1, SLC4A8, PPP2R5A, ACTL6A, BMX, ENOSF1, BTAF1, NANOGP8, CHRDL2, FANCD2, ATPSCKMT, SAR1A, PAGR1, ADORA2A, CD302, MFGE8, MEN1, ZNF184, SEMA3G, LIPT1, LCMT2, MSS51,
TLX1, SETD3, VARS2, NLRP12, ADGRA3, NEFM, MTFP1, TASOR, SRRM3, CXCL3, EBAG9, GUCY1B1, CIMAP1D, FOSL1, NUDT4B, CNOT3, TMEM132D, DGAT1, TDRD9, DENND2A, HEBP1, TOX4, NOS2, TBXAS1, HCN3,
GABARAPL2, FCAR, ST6GALNAC6, HRH2, RAB43, AKR7L, PSME4, MYO9A, TBX20, VTI1B, HDAC9, MDN1, UBL5, C11orf96, SMIM29, QSOX1, NCAPG2, SLC22A17, PTGES3L, DNAAF3, SPACA6, ENC1, IRX4, HOXD10, TMCC1,
ITGB2, SLC9A2, NUP93, KCTD9, SP7, C3AR1, COL9A2, CR1, MARCHF6, TRMT61A, KCNMA1, MLKL, RPAP2, BMAL1, PXMP4, SLC35D2, TBL1Y, CRYBA1, TSC2, ERMN, GRM8, CYB5R3, PAAF1, ARID1B, SLCO4A1,
ZNF474, ZNF182, HK3, WWC2, AOX1, ARMC10, BPI, MRPL34, HOOK3, ADAMTS17, FUOM, ZNF662, TRPM4, PECR, CDK14, APOBEC3A, ARNT, PCYT1A, PI4KB, FHAD1, TMOD4, PXDN, NOP10, TMLHE, ZMAT5,
IL15RA, PRRX1, CCDC142, FUT4, ACOT8, ZSWIM4, BTBD6, ULK4, CYP2E1, PIGO, SYCN, COMMD4, MYBPHL, MRPS14, DNAJC24, LMAN1L, KLHL18, TAF4, PRTG, KATNAL2, FAM53C, FAU, CLCN5, DAB2, SNRPC,
NAP1L1, PPP1R12B, NTRK2, NEXMIF, MORN5, BCAT2, ANKRD35, SCPEP1, TNFSF8, SPMIP5, RCHY1, WDR26, GNB2, CABP2, MIMS1, SLC2A1, GAD1, BORA, MPEG1, FOXO3, AARD, CETN2, ARHGEF26, RAB19, RINL,
ADAMTSL1, CFL1, PRKCH, OGFOD1, MIDEAS, ADAM22, RNF146, ITM2C, RPS10-NUDT3, COX6C, CBARP, FTO, APBB3, TCF7L2, GOLGA3, KLHDC9, PPP1R1A, TBC1D9, KCNK9, ZNF557, MANSC1, TAOK1, SEC24C, SPPL3, LRRC75B,
ZBED8L, EFHD2, JCAD, RBM25, LRRC37B, DOC2A, MAP1A, ACOX1, SEMA3F, TRAJ7, ERAL1, SNX9, MYH9, CEMP1, ROR1, SDHAF3, ZNF350, EN1, HIGD1A, ANAPC15, PLEKHA6, STIP1, ZBTB9, ZNF616, PSD,
CCDC158, LOC400499, FAM111A, NUP98, TENM3, FBXW5, CPLX1, FOXO6, RAB26, LMNTD2, SEPTIN1, MTTP, PTBP2, ZNF554, ARHGEF17, CPNE4, ERLN, DCAF5, COLGALT2, LIN7C, TLE5, KBTBD11, CDIP1, CLIC5, MTRNR2L1,
LTBP3, SLC35B1, ZC3HC1, PCARE, ZBTB25, ILDR2, ADGB, YWHAQ, AGAP1, BORCS7-ASMT, ASPH, GPC5, EXD3, C1orf167, CCDC121, RC3H1, STK17B, IMPG1, OR5B21, INO80B-WBP1, ANXA5, TIMM8B, DENND5B, BANF1, BAHCC1,
CHPT1, HDAC1, ANKHD1, FAM222B, NDUFB3, NELFA, SH2D3C, CEACAM7, JMJD7, ST3GAL3, EMSY, AKAP7, ZNF260, NOP16, GOLM2, GRB7, GALK1, ARMC1, MAPK8IP1, BEND7, RBM12B, BRD10, PRKAA1, ABHD17C, CFAP43,
NIPA1, IRF6, ZNF331, RAB28, PAN3, SLC17A9, SF3B5, TGDS, NDUFV2, ALKAL1, FGF7, MCCC2, MANBAL, NIPAL1, RNF20, PPIL6, SLC25A36, RGL1, MPHOSPH9, DNAJB4, PPP2CA, PRKAG2, ZNF841, FOSB, ZNG1A,
ABCA13, ECM1, CALML3, NR3C2, CDS1, PRPF18, TUSC2, LAMC3, CRAMP1, FUBP1, MTMR11, TMOD2, HMGA2, NFIC, PROX1, CPNE8, SNX14, SLC24A4, APOC1, SLC31A1, MBTPS1, PSMD13, BMPR1B, PRDM2, KLF13,
SLC35F3, PRR13, SEMA4D, PRLH, RBM14, ICE1, SERF2, KLHL27, SRGN, LAP3, SENP2, TFE3, ASGR2, PLEKHF2, PRKACB, PEAK1, TULP4, ATP1A1, LENG8, ATG5, TRIB1, DPH6, ZBED4, LY75, SIX3,
THAP2, SAMD3, LAPTM4B, NUDT18, DPH1, CLCN6, CYCS, IVD, KCNK3, ZNF501, MTIF3, DAXX, PLPP2, AMT, ZNF789, ARC, CASP10, APLF, RNF4, ELK4, MRPL10, PUM3, IL17D, LRP4, MRPL49,
SNX7, OR10G7, TMED10, FXYD6, ATXN2, PAWR, THAP10, APPL1, SYNGR4, FBXW7, ARHGAP8, C11orf98, CHRM2, MACO1, PPRC1, ACLY, GNG4, DNA2, IFNAR1, UCK2, ACACB, ZNF341, NXNL2, KBTBD4, SOX12,
C9orf43, DLGAP5, ERICH3, BEGAIN, HRH4, SNTB2, LBR, LMF2, ADARB2, PTOV1, CNOT6, ZNF675, TSSK3, SCRN2, TPCN2, CAPRIN2, PARD3B, F2RL3, MACROH2A2, PEX2, PACSIN1, HSD17B4, SAXO2, NPY, JAM3,
DDAH1, EPHB2, SNAI2, HOXA1, TCEA2, TNPO2, ZZZ3, LAMC1, GRIP1, PSMD14, GBP4, TRMT44, PGAP1, RNF212, TNFRSF8, TARS1, UBAC1, SLC44A3, AMMECR1L, MAGOH, FRRS1, EAF2, DPP4, SLC12A1, CLCN3,
TJP2, GLCCI1, NHSL3, RAX, TMEM169, OR5H2, GAS2L1, NRGN, ADAMTS4, FHOD1, FREM1, FBXO16, ADH5, TRAPPC6A, NFKB1, NKX2-6, AQP9, ABRAXAS2, UBE3A, ABTB1, MAPK15, TMEM120B, TOMM6, MCOLN1, UBE2G2,
H2AJ, NLRC3, GTF2F2, SORBS1, SH2B3, RGR, RPL36A, MAP1LC3B2, ZNF438, IQCE, ZNF641, CUX2, GPBAR1, KCNC3, TCF24, M6PR, KIF1A, CHST14, ABCG2, SORCS2, KCNH2, KRTAP10-5, CCDC14, FBLIM1, EID3,
PDE3B, PMPCA, ATXN7L1, ZSCAN30, ZNF280B, SLC25A19, ZNF283, CISD3, ZNF57, CDR2L, KRT77, RPL35A, PHYKPL, ZBTB49, HEATR5B, TMEM160, RPL19, SYT12, FAM13C, DLGAP2, TRIM39, TMX3, ARIH2, LAMC2, PMEPA1,
GLUD1, ELF2, PGR, TRAV13-1, ATP9B, ACP6, CCDC12, HNRNPK, EGF, ARPC4, CACNA1E, METTL21A, TRIM44, NKTR, SPINT2, ORC2, SERPINB6, BOD1, ATP6AP1L, EML3, TRBV23-1, ANKRD46, IL15, CREB5, GATA4,
MADD, MSI2, KATNBL1, SMIM10L1, HSD11B1L, ULK1, SPMIP6, CRIPTO, MEGF9, ABCF3, ROMO1, SLC4A3, AGO3, VPS11, TRIP10, UBR5, FZD1, ADAMTS10, DHX40, TXN, ATP5IF1, GPR155, PAM16, POU4F1, INO80E,
IREB2, FCGR3A, ARL5B, ZNF620, ZNF670-ZNF695, DCLK1, HS3ST1, DNAJB6, CHMP4C, HOXD4, GAS2, CDH24, TNNT1, UBE2Q2P16, THNSL2, SMIM26, RNF34, ME2, RELCH, MT-ND3, RPS27, BAK1, FAM163B, SLC25A22, ZCCHC2,
TRIM38, ITPKB, RPS23, BPHL, PIGK, SAV1, OTUB2, BAZ2B, RPS6KA3, HES1, FUT6, ARPC4-TTLL3, CTSB, TMEM221, TENT5C, STMND1, BCCIP, TLN1, SDK1, KRABD3, METTL14, TMEM41A, ANKRD13C-DT, FCSK, RNF180,
EIF4A2, NAPA, IGLV7-46, RAB42, ZNF674, CHCHD4, HDAC8, SH3TC2, TRGV8, ZMIZ2, FAM228B, CRIP1, ZNHIT3, SIGLEC15, TOMM20L, SLC25A27, GCFC2, RNASEK-C17orf49, CHM, BMP4, CYP26B1, RPEL1, TICAM2, NFIL3, LRRTM3,
HNRNPC, SLC43A3, SMARCA4, PGAM1, NOTCH4, ETV1, KIRREL3, HFE, MINDY2, SLC22A23, SEBOX, UBFD1, ZNF385B, PTGS2, STARD7, PRKAR1B, NDUFA13, CACNB1, IQCF3, TMEM35A, CELF3, TMEM150B, DCUN1D3, SLC43A1, VASH1,
PARP6, LIG1, FARP2, GHRL, ING2, VWA8, MTA2, TMPO, TXNIP, PGBDF, PA2G4, RMI2, NOTCH2NLA, NEU1, LRCH4, PPP1CA, OR52K1, TRGV10, FJX1, LTB4R2, METTL13, STX5, TMEM87A, TFDP1, NAXE,
LDB1, YAF2, ZEB1, WBP4, C21orf91, STX16, TAC4, SCN4A, ADPGK, MTERF4, DDX42, NFYB, SHISA8, RPL10, NOP14, NUP62, GPR161, NME8, LST1, PITX1, SYNGR2, ANKMY2, LIMS2, TCF12, XIRP1,
SPON2, RPS15, PXK, MAD1L1, PLCD3, MYCT1, PDZD7, ZNF264, OLR1, STAT6, DKKL1, MPZL3, HHATL, THSD7A, FBXL8, OBSL1, DDX39B, ABCC1, NOL8, METTL25, SKA2, AGER, TRAPPC13, PLEKHG3, ZFPM2,
CGRRF1, MTURN, C1orf50, DLL1
